Term: X-linked spinal muscular atrophy 2
Species: Homo sapiens
Database: DISEASES (Jensen lab), knowledge channel; confidence from 1 to 5
Description: A spinal muscular atrophy characterized by neonatal onset of severe hypotonia, areflexia, and multiple congenital contractures associated with loss of anterior horn cells and infantile death that has material basis in hemizygous mutation in the UBA1 gene on chromosome Xp11.3.
Identifier: DOID:0111827
Synonyms: Amcx1; Arthrogryposis, X-Linked, Type I; distal AMC, X-linked; Distal Arthrogryposis Multiplex Congenita, X-Linked; infantile-onset X-linked spinal muscular atrophy; Smax2
Parent terms: is a distal arthrogryposis; is a X-linked recessive disease; is a spinal muscular atrophy

Genes annotated directly (1):
- UBA1 (ubiquitin like modifier activating enzyme 1): confidence 5, MedlinePlus
